Organism: Homo sapiens
Source: Enrichr library Virus-Host PPI P-HIPSTer 2020
Set type: human proteins that interact, or are predicted to interact, with a virus or viral protein
Resource: http://phipster.org/

Genes (55):
- MSN (moesin)
- YWHAQ (tyrosine 3-monooxygenase/tryptophan 5-monooxygenase activation protein theta)
- YWHAE (tyrosine 3-monooxygenase/tryptophan 5-monooxygenase activation protein epsilon)
- ACTN1 (actinin alpha 1)
- H2AC14 (H2A clustered histone 14)
- H2AC4 (H2A clustered histone 4)
- SKP1 (S-phase kinase associated protein 1)
- SUMO2 (small ubiquitin like modifier 2)
- CUL1 (cullin 1)
- YWHAG (tyrosine 3-monooxygenase/tryptophan 5-monooxygenase activation protein gamma)
- CAND1 (cullin associated and neddylation dissociated 1)
- BRCA1 (BRCA1 DNA repair associated)
- CTNNB1 (catenin beta 1)
- ELAVL1 (ELAV like RNA binding protein 1)
- GSK3B (glycogen synthase kinase 3 beta)
- H2AC12 (H2A clustered histone 12)
- KDM1A (lysine demethylase 1A)
- ING2 (inhibitor of growth family member 2)
- EZR (ezrin)
- CDK2 (cyclin dependent kinase 2)
- CUL3 (cullin 3)
- H2AC7 (H2A clustered histone 7)
- H2AC1 (H2A clustered histone 1)
- UBD (ubiquitin like modifier D)
- TRIB3 (tribbles pseudokinase 3)
- H2AX (H2A.X variant histone)
- ATM (ATM serine/threonine kinase)
- H2AC11 (H2A clustered histone 11)
- ATP1B1 (ATPase Na+/K+ transporting subunit beta 1)
- H2AC18 (H2A clustered histone 18)
- ESR1 (estrogen receptor 1)
- YWHAZ (tyrosine 3-monooxygenase/tryptophan 5-monooxygenase activation protein zeta)
- RAD23B (RAD23 nucleotide excision repair protein B)
- NPM1 (nucleophosmin 1)
- ACBD7 (acyl-CoA binding domain containing 7)
- CD8A (CD8 subunit alpha)
- H2AC21 (H2A clustered histone 21)
- YWHAH (tyrosine 3-monooxygenase/tryptophan 5-monooxygenase activation protein eta)
- H4C1 (H4 clustered histone 1)
- APP (amyloid beta precursor protein)
- H2AJ (H2A.J histone)
- H2AC20 (H2A clustered histone 20)
- GRB2 (growth factor receptor bound protein 2)
- BAG3 (BAG cochaperone 3)
- UBC (ubiquitin C)
- TP53 (tumor protein p53)
- SMARCA5 (SNF2 related chromatin remodeling ATPase 5)
- STAT3 (signal transducer and activator of transcription 3)
- ACTN4 (actinin alpha 4)
- YWHAB (tyrosine 3-monooxygenase/tryptophan 5-monooxygenase activation protein beta)
- HBM (hemoglobin subunit mu)
- EGFR (epidermal growth factor receptor)
- H2AC25 (H2A clustered histone 25)
- H2AC6 (H2A clustered histone 6)
- SFN (stratifin)

Gene list: Enterovirus H 3D
